Fibroblast, Blood vessel
Homo sapiens, CellMarker 2.0

Cell Ontology: CL:0000057
Papers: Tryptophan 2,3-Dioxygenase Expression Identified in Human Hepatocellular Carcinoma Cells and in Intratumoral Pericytes of Most Cancers. Cancer immunology research 2019 (PMID 31806639) | Single-cell RNA sequencing reveals the cellular heterogeneity of aneurysmal infrarenal abdominal aorta. Cardiovascular research 2020 (PMID 32678909) | hiPSC Modeling of Lineage-Specific Smooth Muscle Cell Defects Caused by TGFBR1A230T Variant, and Its Therapeutic Implications for Loeys-Dietz Syndrome. Circulation 2021 (PMID 34346740)
Tissue: Blood vessel
Condition: normal

Marker genes (4):
- COL1A1 (collagen type I alpha 1 chain): experiment (PMID 32678909)
- DCN (decorin): experiment (PMID 34346740)
- COL3A1 (collagen type III alpha 1 chain): experiment (PMID 32678909)
- PDGFRβ: review (PMID 31806639)
